Organism: Gallus gallus
Source: miEAA, miRBase Seed family mature

microRNAs (2):
gga-miR-12253-3p, gga-miR-1647

microRNA set: CUCUGCC
